Organism: Caenorhabditis elegans
Source: Alliance of Genome Resources disease annotations
Evidence codes: IEA electronic annotation

Associated genes (2):
- igdb-2 (Ig-like and fibronectin type-III domain-containing protein 2): implicated via orthology, IEA based on TTN (Hsa)
- unc-22 (Twitchin;non-specific serine/threonine protein kinase): implicated via orthology, IEA based on TTN (Hsa)

Disease: congenital myopathy 5
A congenital myopathy that is characterized by the onset of muscle weakness in infancy manifest as neonatal hypotonia, delayed motor development, and often distal contractures and that has material basis in homozygous or compound heterozygous mutation in the gene encoding titin (TTN) on chromosome 2q31.
Identifier: DOID:0081341
Synonyms: CMYO5; CMYP5; Congenital Myopathy 5 with Cardiomyopathy; Early-Onset Myopathy with Fatal Cardiomyopathy; EOMFC; Salih Cmd
Parent terms: is a cardiomyopathy; is a autosomal recessive disease; is a congenital myopathy
